GO term: positive regulation of amino acid transport
Species: Xenopus tropicalis
Database: Gene Ontology annotations
Description: Any process that activates, maintains or increases the frequency, rate or extent of the directed movement of amino acids into, out of or within a cell, or between cells, by means of some agent such as a transporter or pore.
Identifier: GO:0051957
Synonyms: positive regulation of amino acid transmembrane transport; up regulation of amino acid transport; up-regulation of amino acid transport; upregulation of amino acid transport
Parent terms: is a positive regulation of amine transport; is a regulation of amino acid transport
Regulates: positively regulates amino acid transport
Aspect: biological process
Evidence codes: IBA biological aspect of ancestor

Genes annotated directly (1):
- cltrn (collectrin, amino acid transport regulator): involved in, IBA
